Human papillomavirus 92: curated Gene Ontology annotations
Source: UniProt-GOA
Evidence codes: IPI physical interaction

protein binding (molecular function, GO:0005515)
- E7 (Protein E7): enables, IPI with UniProtKB:O15111 PMID:22776252
